Disease: iron metabolism disease
Species: Xenopus tropicalis
Database: Alliance of Genome Resources disease annotations
Description: Disorders in the processing of iron in the body: its absorption, transport, storage, and utilization. (From Mosby's Medical, Nursing, & Allied Health Dictionary, 4th ed)
Identifier: DOID:2351
Synonyms: disorder of iron metabolism; iron disorder; iron metabolism disorder; iron metabolism disorders
Parent terms: is a mineral metabolism disease
Child terms with annotated genes: aceruloplasminemia (1); neurodegeneration with brain iron accumulation (20); iron deficiency anemia (63); Hyperferritinemia (1); Iron Overload (40)
Evidence codes: IEA electronic annotation

Associated genes (41):
- atp2a2 (ATPase, Ca++ transporting, cardiac muscle, slow twitch 2): implicated via orthology, IEA based on Atp2a2 (Rno)
- azgp1 (provisional) (alpha-2-glycoprotein 1, zinc-binding (provisional)): implicated via orthology, IEA based on HFE (Hsa)
- bmp6 (bone morphogenetic protein 6): implicated via orthology, IEA based on BMP6 (Hsa)
- entpd1 (ectonucleoside triphosphate diphosphohydrolase 1): marker via orthology, IEA based on Entpd1 (Rno)
- fthi (ferritin heavy chain 1): implicated via orthology, IEA based on FTH1 (Hsa)
- fxn (frataxin): implicated via orthology, IEA based on YFH1 (Sce)
- ggt1 (gamma-glutamyltransferase 1): marker via orthology, IEA based on Ggt1 (Rno)
- gpx1 (glutathione peroxidase 1): implicated via orthology, IEA based on GPX1 (Hsa)
- gstm1 (glutathione S-transferase mu 1): implicated via orthology, IEA based on GSTM1 (Hsa)
- gstt1 (glutathione S-transferase theta 1): implicated via orthology, IEA based on GSTT1 (Hsa)
- hamp (hepcidin 1): implicated via orthology, IEA based on HAMP (Hsa) | marker via orthology, IEA based on Hamp (Rno)
- ireb2 (iron responsive element binding protein 2): marker via orthology, IEA based on Ireb2 (Rno)
- LOC100490728 (major histocompatibility complex class I-related gene protein-like): implicated via orthology, IEA based on HFE (Hsa)
- mapt (microtubule associated protein tau): implicated via orthology, IEA based on Mapt (Rno)
- MGC75752 (uncharacterized protein MGC75752): implicated via orthology, IEA based on FTL (Hsa)
- mhc1-uaa (major histocompatibility complex, class I, UA alpha chain): implicated via orthology, IEA based on HFE (Hsa)
- mhc1-uba1.2 (major histocompatibility complex, class 1, UB alpha chain, subfamily 1, member 2): implicated via orthology, IEA based on HFE (Hsa)
- mhc1-uba12 (major histocompatibility complex, class 1, UB alpha chain, subfamily 12): implicated via orthology, IEA based on HFE (Hsa)
- mhc1-uba13 (major histocompatibility complex, class 1, UB alpha chain, subfamily 13, member 1): implicated via orthology, IEA based on HFE (Hsa)
- mhc1-uba13.2 (major histocompatibility complex, class 1, UB alpha chain, subfamily 13, member 2): implicated via orthology, IEA based on HFE (Hsa)
- mhc1-uba13.3 (major histocompatibility complex, class 1, UB alpha chain, subfamily 13, member 3): implicated via orthology, IEA based on HFE (Hsa)
- mhc1-uba13.4 (major histocompatibility complex, class 1, UB alpha chain, subfamily 13, member 4): implicated via orthology, IEA based on HFE (Hsa)
- mhc1-uba14 (major histocompatibility complex, class 1, UB alpha chain, subfamily 14): implicated via orthology, IEA based on HFE (Hsa)
- mhc1-uba15 (major histocompatibility complex, class 1, UB alpha chain, subfamily 15): implicated via orthology, IEA based on HFE (Hsa)
- mhc1-uba16 (major histocompatibility complex, class 1, UB alpha chain, subfamily 16, member 1): implicated via orthology, IEA based on HFE (Hsa)
- mhc1-uba16.2 (major histocompatibility complex, class 1, UB alpha chain, subfamily 16 member 2): implicated via orthology, IEA based on HFE (Hsa)
- mhc1-uba16.3 (major histocompatibility complex, class 1, UB alpha chain, subfamily 16, member 3): implicated via orthology, IEA based on HFE (Hsa)
- mhc1-uba2.2 (major histocompatibility complex, class 1, UB alpha chain, subfamily 2, member 2): implicated via orthology, IEA based on HFE (Hsa)
- mhc1-uba4 (major histocompatibility complex, class 1, UB alpha chain, subfamily 4): implicated via orthology, IEA based on HFE (Hsa)
- mhc1-uba5 (major histocompatibility complex, class 1, UB alpha chain, subfamily 5): implicated via orthology, IEA based on HFE (Hsa)
- mhc1-uba6 (major histocompatibility complex, class 1, UB alpha chain, subfamily 6, member 1): implicated via orthology, IEA based on HFE (Hsa)
- mhc1-uba7.2 (major histocompatibility complex, class 1, UB alpha chain, subfamily 7, member 2): implicated via orthology, IEA based on HFE (Hsa)
- mhc1-uba7.3 (major histocompatibility complex, class 1, UB alpha chain, subfamily 7, member 3): implicated via orthology, IEA based on HFE (Hsa)
- mhc1-uba7.4 (major histocompatibility complex, class 1, UB alpha chain, subfamily 7, member 4): implicated via orthology, IEA based on HFE (Hsa)
- mhc1-uba7.5 (major histocompatibility complex, class 1, UB alpha chain, subfamily 7, member 5): implicated via orthology, IEA based on HFE (Hsa)
- mhc1-uba7.6 (major histocompatibility complex, class 1, UB alpha chain, subfamily 7, member 6): implicated via orthology, IEA based on HFE (Hsa)
- mhc1-uca (major histocompatibility complex, class 1, UC alpha chain): implicated via orthology, IEA based on HFE (Hsa)
- mhc1-uda (major histocompatibility complex, class 1, UD alpha chain): implicated via orthology, IEA based on HFE (Hsa)
- mr1l (major histocompatibility complex, class I-related like): implicated via orthology, IEA based on HFE (Hsa)
- slc11a2 (solute carrier family 11 member 2): implicated via orthology, IEA based on SLC11A2 (Hsa)
- stab1 (stabilin 1): implicated via orthology, IEA based on STAB1 (Hsa)

Further genes annotated to more specific terms (60):
- crp.1 (C-reactive protein, pentraxin-related, gene 1)
- tfr2 (transferrin receptor 2)
- XB5810166 (uncharacterized XB5810166)
- pank4 (pantothenate kinase 4)
- pank2 (pantothenate kinase 2)
- LOC100489659 (C-reactive protein)
- ppcdc (phosphopantothenoylcysteine decarboxylase)
- tnf (tumor necrosis factor)
- MGC108147 (MGC108147 protein)
- pank1 (pantothenate kinase 1)
- LOC100487769 (C-reactive protein)
- hmox1 (heme oxygenase 1)
- crp.2 (C-reactive protein, pentraxin-related, gene 2)
- LOC100492409 (solute carrier family 40 member 1)
- cp (ceruloplasmin (ferroxidase))
- LOC108644479 (C-reactive protein)
- dcakd (dephospho-CoA kinase domain containing)
- pank3 (pantothenate kinase 3)
- ndufab1 (NADH:ubiquinone oxidoreductase subunit AB1)
- kat5 (K(lysine) acetyltransferase 5)
- apcs.2 (amyloid P component, serum, gene 2)
- pon2 (paraoxonase 2)
- cst8 (cystatin-C)
- apcs.3 (amyloid P component, serum gene 1)
- bcs1l (BCS1 homolog, ubiquinol-cytochrome c reductase complex chaperone)
- wipi1 (WD repeat domain, phosphoinositide interacting 1)
- wipi2 (WD repeat domain, phosphoinositide interacting 2)
- hjv (hemojuvelin BMP co-receptor)
- gsr (glutathione reductase)
- XB5886928 (uncharacterized XB5886928)
- itga2 (integrin subunit alpha 2)
- slc40a1 (solute carrier family 40 (iron-regulated transporter), member 1)
- atp7a (ATPase copper transporting alpha)
- snca (synuclein alpha)
- il6 (interleukin 6)
- fn1 (fibronectin 1)
- LOC100490829 (C-reactive protein)
- reps1 (RALBP1 associated Eps domain containing 1)
- slc4a1 (solute carrier family 4 member 1 (Diego blood group))
- wdr45 (WD repeat domain 45)
- XB990108 (cystatin-like)
- LOC100494645 (C-reactive protein)
- LOC100489750 (C-reactive protein)
- LOC101730495 (C-reactive protein)
- c4h19orf12 (chromosome 4 C19orf12 homolog)
- LOC100489587 (C-reactive protein)
- pla2g6 (phospholipase A2 group VI)
- slc11a1 (solute carrier family 11 member 1)
- tf (transferrin)
- bmp2 (bone morphogenetic protein 2)
- c1qa (complement C1q A chain)
- alas2 (5'-aminolevulinate synthase 2)
- alad (aminolevulinate dehydratase)
- coasy (Coenzyme A synthase)
- sncb (synuclein beta)
- app (amyloid beta precursor protein)
- sncg (synuclein gamma)
- crata (carnitine O-acetyltransferase a)
- XB5728872 (cystatin-like)
- b2m (beta-2-microglobulin)
